Compound: erythromycin
Species: Homo sapiens
Database: DSigDB
Evidence: approved drug, ChEMBL activity

Targets (5):
- CYP2D6 (cytochrome P450 family 2 subfamily D member 6 (gene/pseudogene))
- CYP2C9 (cytochrome P450 family 2 subfamily C member 9)
- CYP2C19 (cytochrome P450 family 2 subfamily C member 19)
- CYP1A2 (cytochrome P450 family 1 subfamily A member 2)
- F2RL1 (F2R like trypsin receptor 1)
